ABplppaaaapa
Caenorhabditis elegans, Alliance of Genome Resources curated wild-type expression

embryonic cell

Identifier: WBbt:0006453
Parent terms: is a apoptotic cell; is a embryonic cell

Genes expressed here (3):
- elt-6 (Transcription factor elt-6): (Nematoda Life Stage, in situ reporter) PMID:11532911
- egl-18 (Putative transcription factor egl-18): (Nematoda Life Stage, in situ reporter) PMID:11532911
- ten-1 (EGF-like domain-containing protein;Teneurin-1;Tox-GHH domain-containing protein): (Nematoda Life Stage, in situ reporter) PMID:15936327
